Set: znf703
Organism: Homo sapiens
Source: Harmonizome dataset GeneRIF Biological Term Annotations
Set type: biological term
Association: gene-biological term associations from literature-supported statements describing functions of genes
Measurement: association by literature curation
zinc finger protein 703.  (NCBI Entrez Gene Database, 80139)

Genes (9):
MTOR, FGFR1, MYC, ESR1, AKT1, ZNF703, DDHD2, CCND1, TP53
